Organism: Homo sapiens
Source: Harmonizome dataset DisGeNET Gene-Disease Associations (part 1 of 2)
Set type: disease
Association: gene-disease associations curated from genetic association studies
Measurement: genetic association by data aggregation from genome-wide association and other genetic association studies

Genes (3402):
AADAC, AAGAB, AAMP, AATF, ABCA1, ABCA3, ABCA4, ABCB1, ABCB10, ABCB4, ABCB6, ABCC1, ABCC10, ABCC11, ABCC2, ABCC3, ABCC4, ABCC5, ABCC8, ABCE1, ABCG1, ABCG2, ABI2, ABI3, ABI3BP,
ABL1, ABO, ACACA, ACAD8, ACAT1, ACE, ACE2, ACKR3, ACLY, ACOT7, ACP1, ACP5, ACR, ACSBG1, ACSL1, ACSL3, ACSL4, ACTB, ACTN4, ACTR3, ACTRT1, ACYP2, ADA, ADA2, ADAM11,
ADAM15, ADAM17, ADAM28, ADAM8, ADAM9, ADAMTS1, ADAMTS13, ADAMTS18, ADAMTS5, ADAMTS8, ADAR, ADARB1, ADCY1, ADCYAP1, ADCYAP1R1, ADD1, ADGRE2, ADH1B, ADH1C, ADH5, ADIPOQ, ADIPOR1, ADM, ADORA3, ADRA1A,
ADRA2B, ADRB2, ADSS1, AFAP1, AFAP1L1, AFAP1L2, AGER, AGO1, AGO2, AGR2, AGT, AGTR1, AGTR2, AHNAK, AHR, AHRR, AHSA1, AICDA, AIFM1, AIMP1, AIMP2, AK2, AK4, AKAP12, AKAP3,
AKAP8, AKR1A1, AKR1B10, AKR1C1, AKR1C3, AKT1, AKT1S1, AKT2, AKT3, ALB, ALCAM, ALDH1A1, ALDH1A3, ALDH1L1, ALDH2, ALDH3A1, ALDH7A1, ALDOA, ALG1, ALK, ALKBH1, ALKBH3, ALOX12B, ALOX15, ALOX15B,
ALPI, ALPK1, ALPP, ALX4, AMACR, AMFR, AMMECR1, AMOT, AMPD1, AMPH, ANAPC11, ANGPT1, ANGPT2, ANGPTL1, ANGPTL4, ANK1, ANKRD1, ANKRD18A, ANKRD18B, ANKRD36B, ANLN, ANO1, ANPEP, ANTXR1, ANXA1,
ANXA10, ANXA2, ANXA3, ANXA4, ANXA5, AP2A1, AP4B1, APAF1, APC, APCS, APEH, APEX1, APLN, APOA1, APOB, APOBEC3A, APOBEC3A_B, APOBEC3B, APOBEC3H, APOC3, APOE, APPBP2, APRT, AQP1, AQP3,
AQP5, AQP8, AR, ARAF, AREG, ARF6, ARFGEF3, ARG2, ARHGAP1, ARHGAP10, ARHGAP15, ARHGAP24, ARHGAP25, ARHGAP30, ARHGAP5, ARHGAP6, ARHGDIB, ARHGEF11, ARHGEF17, ARHGEF19, ARHGEF2, ARHGEF28, ARHGEF5, ARHGEF7, ARL11,
ARL4C, ARL6IP1, ARLN, ARMC3, ARMC8, ARMCX3, ARMH1, ARPP21, ARR3, ARRB1, ARSA, ARTN, AS3MT, ASAH1, ASAP3, ASCC2, ASCL1, ASH1L, ASL, ASNS, ASRGL1, ASS1, ASXL1, ATAD1, ATAT1,
ATF1, ATF2, ATF3, ATF4, ATG10, ATG16L1, ATG3, ATG4A, ATG4B, ATG5, ATG7, ATL1, ATM, ATN1, ATOH1, ATOX1, ATP12A, ATP1A1, ATP2A2, ATP2A3, ATP2C1, ATP4A, ATP6AP2, ATP6V1E1, ATP7B,
ATR, ATRNL1, ATXN3, AURKA, AURKB, AVP, AXIN1, AXIN2, AXL, AZGP1, AZIN2, B2M, B3GAT1, B4GALT1, BACE1, BACH1, BAD, BAG1, BAG6, BAIAP2L2, BAK1, BAMBI, BANF1, BANP, BAP1,
BARD1, BATF2, BAX, BAZ1B, BBC3, BCAR1, BCAT1, BCL11B, BCL2, BCL2A1, BCL2L1, BCL2L11, BCL2L12, BCL2L2, BCL6, BCL9, BCO1, BCR, BDNF, BECN1, BEND4, BHLHE23, BHLHE40, BHLHE41, BICRA,
BIRC2, BIRC3, BIRC5, BIRC7, BLACAT1, BMAL1, BMAL2, BMI1, BMP1, BMP2, BMP4, BMP6, BMP7, BMS1, BMX, BNC2, BNIP3, BPHL, BPIFA1, BPIFB1, BRAF, BRCA1, BRCA2, BRD2, BRD4,
BRD8, BRD9, BRDT, BRF2, BRINP1, BRK1, BRMS1, BRS3, BRSK1, BRSK2, BSG, BST1, BTBD7, BTG2, BTG3, BTRC, BUB1, BUB1B, BZW1, C1QBP, C2, C2CD5, C5AR1, C5AR2, CA11,
CA12, CA8, CA9, CABLES1, CABYR, CACNA2D2, CACUL1, CAD, CADM1, CALB2, CALCA, CALCR, CALM1, CALM2, CALM3, CALR, CALU, CAMKK1, CAMKK2, CAMP, CAND1, CANX, CAP1, CAPNS1, CAPRIN2,
CARD10, CARD9, CARM1, CARTPT, CASP1, CASP10, CASP2, CASP3, CASP5, CASP7, CASP8, CASP9, CASR, CASS4, CASTOR1, CASZ1, CAT, CAV1, CAV2, CAVIN2, CAVIN3, CBFA2T2, CBLIF, CBLL2, CBR1,
CBS, CBX4, CBX5, CBX7, CC2D1A, CCBE1, CCDC106, CCDC116, CCDC54, CCDC6, CCDC8, CCDC85B, CCDC88A, CCK, CCL13, CCL18, CCL19, CCL2, CCL20, CCL21, CCL22, CCL25, CCL27, CCL3, CCL4,
CCL4L1, CCL4L2, CCL5, CCL7, CCN1, CCN2, CCN4, CCNA1, CCNB1, CCND1, CCND3, CCNG1, CCNG2, CCNH, CCNP, CCNY, CCP110, CCR1, CCR2, CCR3, CCR4, CCR6, CCR7, CCR8, CCRL2,
CCT2, CCT6A, CD109, CD14, CD151, CD163, CD164, CD19, CD1D, CD200, CD22, CD24, CD274, CD276, CD28, CD2AP, CD33, CD34, CD36, CD38, CD40, CD40LG, CD44, CD47, CD55,
CD59, CD68, CD69, CD70, CD74, CD79A, CD80, CD82, CD86, CD9, CD99, CDC16, CDC20, CDC25A, CDC25B, CDC25C, CDC34, CDC42, CDC42EP3, CDC45, CDC6, CDCA5, CDCA8, CDCP1, CDH1,
CDH11, CDH13, CDH2, CDH4, CDH5, CDK1, CDK12, CDK16, CDK2, CDK20, CDK2AP2, CDK3, CDK4, CDK5, CDK5R1, CDK5R2, CDK6, CDK7, CDKN1A, CDKN1B, CDKN1C, CDKN2A, CDKN2B, CDKN2D, CDKN3,
CDX2, CEACAM3, CEACAM5, CEACAM6, CEACAM7, CEBPA, CEBPB, CEMP1, CENPU, CENPW, CEP43, CEP55, CERS6, CETN1, CFAP100, CFH, CFI, CFL1, CFLAR, CFTR, CGA, CHAT, CHCHD5, CHD5, CHEK1,
CHEK2, CHFR, CHI3L1, CHKA, CHKB, CHL1, CHM, CHMP4C, CHN1, CHODL, CHPT1, CHRNA1, CHRNA3, CHRNA4, CHRNA5, CHRNA6, CHRNA7, CHRNA9, CHRNB3, CHRNB4, CHST7, CHUK, CIB1, CIB2, CILK1,
CIMIP1, CIP2A, CIRSR, CISD2, CITED4, CIZ1, CKAP4, CKS1B, CLCA2, CLDN1, CLDN12, CLDN16, CLDN2, CLDN3, CLDN4, CLDN5, CLDN7, CLEC2D, CLIC4, CLOCK, CLPTM1, CLPTM1L, CLSPN, CLU, CLYBL,
CMA1, CMTR2, CNGB1, CNN1, CNOT3, CNOT6, CNTN1, COL11A1, COL11A2, COL18A1, COL1A1, COL4A1, COL4A2, COL4A5, COL6A3, COMMD3-BMI1, COMT, COPE, COPS3, COPS5, CORO1C, COX5A, COX7A1, COX8A, COXFA4L2,
CP, CPA4, CPB2, CPD, CPNE1, CPNE3, CPOX, CPQ, CPSF1, CPSF4, CR1, CRABP2, CREB1, CREBBP, CRIPTO3, CRISP2, CRISPLD2, CRK, CRKL, CRLS1, CRMP1, CRP, CRTAP, CRTC1, CRTC2,
CRY1, CRY2, CRYAB, CRYBG3, CRYGD, CRYZ, CSE1L, CSF1, CSF1R, CSF2, CSF3, CSH1, CSH2, CSMD3, CSNK1E, CSNK2A1, CSNK2A2, CSNK2A3, CSNK2B, CSTA, CSTB, CSTF2, CT45A1, CT47A1, CT47A10,
CT47A11, CT47A12, CT47A2, CT47A3, CT47A4, CT47A5, CT47A6, CT47A7, CT47A8, CT47A9, CT83, CTAG1A, CTAG1B, CTCF, CTCFL, CTDP1, CTDSPL, CTLA4, CTNNB1, CTNNBIP1, CTNNBL1, CTNND1, CTNND2, CTSB, CTSD,
CTSG, CTSK, CTSL, CTSS, CTTN, CUBN, CUL3, CUL4A, CUL4B, CUL5, CUX1, CX3CL1, CX3CR1, CXADR, CXCL1, CXCL11, CXCL12, CXCL14, CXCL16, CXCL17, CXCL5, CXCL6, CXCL8, CXCL9, CXCR1,
CXCR2, CXCR3, CXCR4, CXCR6, CYB561D2, CYBB, CYGB, CYLD, CYP17A1, CYP19A1, CYP1A1, CYP1A2, CYP1B1, CYP20A1, CYP24A1, CYP27A1, CYP27B1, CYP2A13, CYP2A6, CYP2B6, CYP2C18, CYP2C19, CYP2C9, CYP2D6, CYP2D7,
CYP2E1, CYP2F1, CYP3A4, CYP3A5, CYP3A7, CYP3A7-CYP3A51P, CYP4B1, CYP4F3, CYSLTR1, CYTH2, CYTIP, CYTL1, DAAM1, DAAM2, DAB2, DAB2IP, DACH1, DACT2, DAND5, DAP, DAPK1, DAPK2, DAPK3, DAXX, DBH,
DCAF12, DCAF4, DCBLD1, DCC, DCD, DCDC2, DCK, DCLK1, DCN, DCSTAMP, DCTN4, DCTN6, DDA1, DDB2, DDIAS, DDIT3, DDIT4, DDOST, DDR1, DDR2, DDX3X, DDX43, DDX49, DDX5, DDX53,
DDX59, DECR1, DEF6, DEK, DENND11, DENND2D, DENR, DEPDC1, DERL1, DERL2, DESI2, DGKH, DHCR24, DHDDS, DHDH, DHX33, DHX9, DIABLO, DIAPH3, DICER1, DIO3, DIRAS3, DIXDC1, DKC1, DKK1,
DKK2, DKK3, DKK4, DLC1, DLD, DLEU7, DLGAP5, DLK1, DLL1, DLL3, DLL4, DLX5, DMBT1, DMD, DMP1, DNAI7, DNAJB1, DNAJB4, DNASE1, DNER, DNM1L, DNM2, DNMT1, DNMT3A, DNMT3B,
DNTTIP1, DOCK8, DOK2, DOK4, DOK7, DOT1L, DPP4, DPYD, DPYSL2, DPYSL3, DRD1, DRD2, DRD4, DRG1, DROSHA, DSC2, DSC3, DSG3, DSP, DSPP, DSTN, DTX1, DTYMK, DUOX1, DUOX2,
DUOXA1, DUOXA2, DUS2, DUSP1, DUSP2, DUSP22, DUSP4, DUSP5, DUSP6, DUT, DVL1, DVL3, DYNLRB1, DYRK1A, DYRK1B, E2F1, E2F2, E2F3, E2F8, EBAG9, EBI3, EBNA1BP2, EBP, ECE1, ECH1,
ECT2, EDIL3, EDN1, EDNRA, EDNRB, EEF1A1, EEF1A2, EEF1B2, EEF1E1, EEF1G, EEF2, EEF2K, EFEMP1, EFEMP2, EFNA1, EFNA3, EGF, EGFR, EGLN1, EGLN2, EGLN3, EGR1, EHD1, EI24, EIF2AK3,
EIF2B5, EIF3A, EIF3E, EIF3J, EIF4A2, EIF4E, EIF4EBP1, EIF4G1, EIF4G2, EIF5A2, EIF6, ELANE, ELAVL1, ELAVL2, ELAVL4, ELF3, ELK1, ELK3, ELMO3, ELN, ELOVL6, ELP1, EML4, EMP1, EMP2,
EMP3, EMSY, EMX2, ENG, ENO1, ENO2, ENO3, ENOX2, ENPP1, ENPP2, ENTPD1, ENTPD5, EP300, EPAS1, EPB41L3, EPC1, EPCAM, EPHA1, EPHA2, EPHA3, EPHA4, EPHA5, EPHA7, EPHB1, EPHB2,
EPHB4, EPHB6, EPHX1, EPHX2, EPO, EPOR, EPS8, ERAS, ERBB2, ERBB3, ERBB4, ERCC1, ERCC2, ERCC3, ERCC4, ERCC5, ERCC6, EREG, ERF, ERG, ERGIC3, ERLEC1, ERP44, ERRFI1, ERVW-1,
ESPL1, ESR1, ESR2, ESRP1, ESRRA, ETFA, ETHE1, ETS1, ETS2, ETV4, ETV5, EXO1, EXOC1, EXTL3, EYA2, EYA4, EZH2, EZR, F11R, F13A1, F13B, F2R, F2RL1, F2RL3, F3,
F9, FABP4, FAIM2, FAM107A, FAM111B, FAM133A, FAM13A, FAM168A, FAM3C, FANCD2, FAP, FAS, FASLG, FASN, FAT1, FAT4, FBLN2, FBLN5, FBN1, FBN2, FBP1, FBRS, FBXO22, FBXO32, FBXO4,
FBXO6, FBXO8, FBXW2, FBXW4, FBXW7, FCGBP, FCN2, FDFT1, FEN1, FER, FERMT1, FEV, FEZ1, FGA, FGF1, FGF10, FGF13, FGF16, FGF18, FGF2, FGF9, FGFR1, FGFR2, FGFR3, FGFR4,
FGL2, FHIT, FKBP10, FKBPL, FLI1, FLNA, FLNB, FLOT2, FLT1, FLT3, FLT4, FMNL2, FMO3, FN1, FN3K, FNDC3A, FOLH1, FOLR1, FOLR2, FOS, FOSB, FOSL1, FOXA1, FOXA2, FOXA3,
FOXC1, FOXC2, FOXD1, FOXD3, FOXD4L5, FOXE1, FOXF1, FOXK1, FOXM1, FOXN2, FOXO1, FOXO3, FOXO6, FOXP1, FOXP3, FOXQ1, FPR1, FPR2, FRAT1, FRK, FRMD3, FRMD5, FRMPD1, FSCN1, FSD1,
FSD1L, FSIP1, FST, FSTL1, FTHL17, FTO, FUS, FUT1, FUT2, FUT3, FUT4, FUT5, FUT7, FUT8, FUT9, FXYD3, FXYD5, FYN, FZD1, FZD8, G0S2, G3BP1, G6PD, GAB1, GAB2,
GABPA, GABRA3, GABRQ, GAD1, GADD45A, GADD45B, GADD45G, GADL1, GAGE7, GALC, GALNS, GAPDH, GAS6, GAS7, GASK1B, GAST, GATA2, GATA3, GATA4, GATA5, GATA6, GATAD2B, GATD3, GBE1, GC,
GCAT, GCHFR, GCK, GCLC, GCLM, GCNT1, GDE1, GDF1, GDF10, GDF15, GDF2, GDI2, GDNF, GEM, GEMIN4, GFER, GFI1, GFM1, GFUS, GGCT, GGT1, GGTLC3, GH1, GHR, GHRH,
GHSR, GINS1, GINS4, GIPC1, GIT2, GJA1, GJB1, GJB2, GJB4, GK5, GKN1, GLB1, GLCE, GLDC, GLI1, GLI2, GLIPR1, GLRX3, GLS, GLUD1, GNAI2, GNL3, GOLGA2, GOLM1, GOLPH3,
GOLT1A, GOPC, GORASP1, GPC3, GPC5, GPI, GPR135, GPR180, GPR19, GPR4, GPR42, GPR78, GPRC5A, GPRC5C, GPRC5D, GPT, GPX1, GPX2, GPX3, GPX4, GRAP2, GRB2, GREB1, GREM1, GRHL2,
GRIA2, GRP, GRPR, GSDME, GSK3B, GSN, GSPT1, GSS, GSTA1, GSTA2, GSTA4, GSTK1, GSTM1, GSTM2, GSTM3, GSTM4, GSTP1, GSTT1, GTF2H1, GTF2H3, GTF2H4, GTF2IRD1, GTSE1, GYPA, GYPB,
GYPE, GZMA, GZMB, H2AX, H3-4, H3C1, H3C10, H3C11, H3C12, H3C2, H3C3, H3C4, H3C6, H3C7, H3C8, H4C1, H4C11, H4C12, H4C13, H4C14, H4C15, H4C16, H4C2, H4C3, H4C4,
H4C5, H4C6, H4C8, H4C9, HADHA, HAL, HAMP, HAP1, HAS2, HAT1, HAVCR1, HAVCR2, HBEGF, HBP1, HCFC1R1, HDAC1, HDAC10, HDAC2, HDAC3, HDAC4, HDAC5, HDAC6, HDAC7, HDAC9, HDGF,
HDGFL3, HEBP2, HELLS, HERC4, HERC5, HES1, HES3, HEY1, HGF, HGFAC, HHIP, HHLA2, HIC1, HIF1A, HIPK3, HIVEP1, HJURP, HK1, HK2, HKDC1, HLA-A, HLA-B, HLA-DOA, HLA-DQA1, HLA-DRB1,
HLA-DRB4, HLA-G, HLTF, HM13, HMG20B, HMGA1, HMGA2, HMGB1, HMGB2, HMGB3, HMGN5, HMOX1, HNF4A, HNF4G, HNRNPA0, HNRNPA1, HNRNPA2B1, HNRNPC, HNRNPDL, HNRNPK, HNRNPU, HOOK1, HOPX, HORMAD2, HOXA1,
HOXA11, HOXA13, HOXA4, HOXA5, HOXA9, HOXB2, HOXB7, HOXB9, HOXC10, HOXC8, HOXC9, HOXD13, HOXD3, HP, HPD, HPGD, HPGDS, HPR, HPRT1, HPSE, HRAS, HRG, HS3ST2, HSD11B1L, HSD11B2,
HSD17B1, HSD17B6, HSF1, HSF4, HSP90AA1, HSP90AB1, HSP90B1, HSPA12B, HSPA1A, HSPA1B, HSPA1L, HSPA2, HSPA4, HSPA5, HSPA8, HSPA9, HSPB1, HSPB2, HSPB3, HSPD1, HTATIP2, HTRA3, HUWE1, HYAL2, HYKK,
IAPP, ICAM1, ICAM2, ICAM3, ICMT, ID1, ID4, IDH1, IDH2, IDO1, IFI27, IFIT2, IFITM1, IFNA1, IFNA13, IFNA8, IFNB1, IFNG, IFNLR1, IFNW1, IFRD1, IGF1, IGF1R, IGF2, IGF2BP1,
IGF2BP3, IGF2R, IGFBP1, IGFBP2, IGFBP3, IGFBP4, IGFBP5, IGFBP6, IGFBP7, IGSF1, IGSF10, IKBKB, IKZF1, IL10, IL12A, IL12B, IL13, IL13RA2, IL15, IL16, IL17A, IL17B, IL17C, IL17D, IL17F,
IL17RB, IL18, IL18R1, IL1A, IL1B, IL1RN, IL2, IL21, IL22, IL23R, IL24, IL25, IL27, IL2RA, IL2RB, IL31, IL31RA, IL32, IL33, IL33R, IL34, IL37, IL4, IL4R, IL5,
IL6, IL6R, IL6ST, IL7, IL7R, IL9, ILF3, ILK, ILRUN, IMMP1L, IMMT, IMPA1, ING1, ING2, ING4, ING5, INO80B, INPP4B, INPP5D, INS-IGF2, INSL4, INSM1, INSR, INSRR, INTS1,
INVS, IPO7, IPO8, IQGAP1, IQGAP3, IRAG2, IRAK3, IREB2, IRF1, IRF2, IRF3, IRF5, IRF6, IRF7, IRF8, IRS1, IRS2, IRS4, ISG15, ISG20, IST1, ISYNA1, ITCH, ITGA11, ITGA2,
ITGA5, ITGA7, ITGA9, ITGAM, ITGAV, ITGAX, ITGB1, ITGB3, ITGB4, ITGB6, ITGB8, ITIH1, ITIH5, ITPKA, ITPKB, ITSN1, JAG1, JAK1, JAK2, JAK3, JARID2, JTB, JUN, JUNB, JUND,
KANK1, KARS1, KAT2B, KAT5, KAT8, KCNH1, KCNJ5, KCNK3, KCNQ1, KCTD11, KDM1A, KDM2A, KDM3A, KDM4A, KDM4B, KDM4C, KDM5B, KDM6A, KDR, KEAP1, KHDRBS1, KHSRP, KIDINS220, KIF13A, KIF14,
KIF15, KIF20A, KIF22, KIF23, KIF2A, KIF2C, KIF3A, KIF4A, KIF5B, KIFBP, KIR2DS1, KIR3DL2, KISS1, KIT, KITLG, KL, KLC4, KLF11, KLF12, KLF17, KLF2, KLF3, KLF4, KLF5, KLF6,
KLF8, KLF9, KLHL1, KLHL25, KLK1, KLK11, KLK12, KLK13, KLK2, KLK3, KLK4, KLK5, KLK7, KLK8, KLKB1, KLRB1, KLRC4-KLRK1, KLRK1, KMT2A, KMT2C, KNG1, KPNA2, KPNA4, KRAS, KRR1,
KRT14, KRT17, KRT18, KRT19, KRT20, KRT5, KRT7, KRT8, L1CAM, LAMB3, LAMC2, LAMTOR2, LAMTOR3, LANCL1, LAPTM4B, LARP1, LARP6, LARS1, LASP1, LATS1, LATS2, LCN2, LCP1, LDHA, LDHB,
LDLR, LDOC1, LECT2, LEF1, LEP, LEPR, LETM1, LGALS1, LGALS3, LGALS3BP, LGALS8, LGALS9, LGI3, LGR4, LGSN, LHX6, LIAT1, LIF, LIG1, LIG4, LILRB1, LIMCH1, LIMD1, LIMK1, LIN28A,
LIN28B, LINGO2, LIPH, LMLN, LMNA, LMNB1, LMO1, LMO7, LMTK1, LNPEP, LNPK, LNX1, LOC102723971, LOC102724023, LOC102724560, LOC105375355, LONP1, LOX, LOXL2, LOXL4, LPAR1, LPAR2, LPCAT1, LPIN1, LPL

Set: Primary Malignant Neoplasm Of Lung
Link: https://www.disgenet.org/browser/0/1/0/C1306460
